Organism: Homo sapiens
Source: Harmonizome dataset NURSA Protein Complexes
Set type: protein complex
Association: protein-protein complex associations by identification of protein in complex recovered using IP-MS
Measurement: protein complex by immuno-precipitation followed by mass spectrometry

Genes (210):
DSG1, HSPA5, EXOSC6, HRNR, RPLP2, RPL30, RPL23A, CNOT1, TARDBP, LARS1, ELOC, HSPA8, HSPB1, RBMXL1, PRPF19, GAPDH, OGDH, DDX46, EEF1A1, YWHAZ, H2BC10, TXN, IARS1, DKC1, RFC2,
HSPD1, RPL27A, TPR, ENO1, RPS8, TUBGCP4, POLR1G, S100A9, TOP2A, RUVBL2, H1-1, MTREX, TUBGCP2, UBR5, RPL4, RBBP4, RPS25, SERPINB4, HP1BP3, SF3B1, RPL6, AHNAK, HCFC1, RAVER1, GTF3C4,
TUBG1, MKI67, TUBA3E, RPL8, RBM45, AIMP2, ANXA1, KIF23, HSPA9, DLAT, DDX21, PRKDC, EXOSC10, RPL3, HNRNPR, RPS27A, DHX15, GOLGA4, CAD, ACTB, ARHGAP29, HSP90AB1, SRSF7, SERPINB12, HSP90B1,
RPS19, MAGED2, HSPA1B, PARP1, CSE1L, RPS24, TUBGCP3, RCN1, RPL21, LCN2, PCMT1, EIF4A2, RPL11, RUVBL1, CDC37, RPL10A, ILF3, MAP2K1, EIF3F, EEF1A2, EIF4A3, NUP160, MARS1, HNRNPC, GTF3C2,
RPL5, RPL31, YWHAG, PLOD3, EEF1D, SH3GL1, COLGALT1, TUBB4B, OGDHL, RPL18P4, HSPA6, BLMH, HSP90AA1, TOP1, SERPINB13, YWHAB, HDAC1, RPL22, TOP2B, DDB1, EPRS1, RPL24, SERPINB3, HNRNPF, H2AC8,
RPL15, RFC1, RPL35, C4B, NOP58, PLOD1, MDC1, NUMA1, CSTA, SLTM, CDADC1, DSP, CASP14, TUBB, DGKD, RIF1, YBX1, DNAJA1, RPLP0, LRRC8B, RIMKLB, VIM, DDX50, RRM2, INTS1,
CLTC, RPLP1, TUBGCP6, GTF3C3, DLD, HNRNPM, NPM1, NOP56, PCBP1, PCBP2, GTF2I, SMARCC2, YWHAE, RPS17, TUBAL3, ELOA, DYNC1H1, RAF1, FIG4, NUCLEOLIN, TUBA1B, SMC1A, DDX52, XRCC6, RPL10,
MATR3, TRIM28, LYZ, RPL7A, TUBG2, NEDD1, RPL7, PKP1, RPS15A, SMARCA1, HNRNPK, RBM25, VAC14, RPL23, HNRNPAB, NOP10, LMNA, DDX17, RPL27, YWHAQ, RFC3, TUBGCP5, TOP1MT, H1-3, NDRG1,
MZT2B, ACTL6A, NAT10, ACTC1, TRIP13, RPS3, RPS6, NOLC1, HNRNPU, HSPA1L

Gene set: BL5963 (RAF1)
